Organism: Homo sapiens
Source: MSigDB 2026.2.Hs, GO biological process

Members (39):
- BTK (Bruton tyrosine kinase)
- C4BPA (complement component 4 binding protein alpha)
- C4BPB (complement component 4 binding protein beta)
- CD226 (CD226 molecule)
- CD46 (CD46 molecule)
- CLCF1 (cardiotrophin like cytokine factor 1)
- CR1 (complement C3b/C4b receptor 1 (Knops blood group))
- CR1L (complement C3b/C4b receptor 1 like)
- CR2 (complement C3d receptor 2)
- FCGR2B (Fc gamma receptor IIb)
- FOXJ1 (forkhead box J1)
- HLA-E (major histocompatibility complex, class I, E)
- HMCES (5-hydroxymethylcytosine binding, ES cell specific)
- IL10 (interleukin 10)
- IL4 (interleukin 4)
- IL40 (interleukin 40)
- KMT5B (lysine methyltransferase 5B)
- KMT5C (lysine methyltransferase 5C)
- MAD2L2 (mitotic arrest deficient 2 like 2)
- MLH1 (mutL homolog 1)
- MSH2 (mutS homolog 2)
- NECTIN2 (nectin cell adhesion molecule 2)
- PARP3 (poly(ADP-ribose) polymerase family member 3)
- PAXIP1 (PAX interacting protein 1)
- PMS2 (PMS1 homolog 2, mismatch repair system component)
- RIF1 (replication timing regulatory factor 1)
- SHLD1 (shieldin complex subunit 1)
- SHLD2 (shieldin complex subunit 2)
- SHLD3 (shieldin complex subunit 3)
- SLC15A4 (solute carrier family 15 member 4)
- SUPT6H (SPT6 homolog, histone chaperone and transcription elongation factor)
- SUSD4 (sushi domain containing 4)
- TFRC (transferrin receptor)
- TGFB1 (transforming growth factor beta 1)
- TNFSF13 (TNF superfamily member 13)
- TNFSF4 (TNF superfamily member 4)
- TP53BP1 (tumor protein p53 binding protein 1)
- TREM2 (triggering receptor expressed on myeloid cells 2)
- XCL1 (X-C motif chemokine ligand 1)

Gene list: GOBP_REGULATION_OF_B_CELL_MEDIATED_IMMUNITY
regulation of B cell mediated immunity
Exact source: GO:0002712
